# IRX6 (iroquois homeobox 6)

Organism: Homo sapiens
Source: ChEA3 tissue library, innate immunity
Content: genes co-expressed with the factor in samples of this tissue

Co-expressed genes (300):
KANK4 ALPK3 EPB41L1 NMRK2 GAL GJA5 TMEM151A SH3RF3 GDF15 COL8A2 OTUB2 PCARE KLK4 CHIT1 THRA GPC4 SHANK3 ADCY3 AFAP1L1 CIRSR OSBP2 KCP ITGA3 PEBP4 OR6W1P
DDX39BP2 RHOBTB2 DUSP13B TEAD3 SYNGR1 KEL RTN4R MYOD1 CDH23 ITPKB RP11-96C23.11 DOCK3 KCNA10 MAST2 PRSS22 SULT1C2 MEP1A LINGO1 RSPO4 SEZ6L2 TMEM114 RAPGEF3 AC090498.1 FCMR RP11-309L24.4
KLK13 TOM1L2 GM2A SLC6A7 RHBDF1 VWA5A CDK18 LRRC8A GALNS WFIKKN2 SPTBN2 SDC1 MYL9 RPSAP33 RP11-807H22.6 OVOL1 SLC38A12 SLC9A2 APLN ST14 LTBP3 SPOCD1 CYGB EPN2 BCAR1
DRAXIN PHKA1 RP11-119J18.1 CTTN GUSB AC005077.7 PTCHD3P3 GPAT2 RP11-261B23.1 BMS1P3 LUZP4 FAM187B MICAL3 ACTN1 TGM2 TTC28 VAT1 GOLGA7B SLC16A8 HDLBP PSG2 APOC1 TEX2 AQP8 RAB36
MAPRE3 OXT ME3 SPTBN4 KRT79 PPME1 HMGB3P7 SMPD1 ANKRD6 SOFU1 CAMSAP1 BEND3P2 LSR TSBP1 ARHGEF5 G6PD GNA11 SOX13 CNOT12 C1orf226 DUSP15 OCRL EPS8 SLC48A1 MTCL2
NACC2 CFAP251 TM4SF19 TDRD9 POMGNT1 KCNJ1 FARP1 TRPV6 TECPR1 GTF2IRD1 SLC29A3 APBB2 PIK3R2 MEIS3P1 BTRC USP2 HES2 ALDH5A1 GOLGA3 AC098828.3 PLCXD1 RETREG1 HSPA9 ART5 RP11-205A8.3
MFSD12 GRXCR2 EPDR1 CAPN5 ARHGEF34P SORT1 ABLIM3 CD52 SLC4A8 TTC9 ARHGEF37 B4GALT2 ATN1 SMARCA4 HTRA4 LONP1 PPP1R26 CEP70 FAM222B CHI3L1 CYSTM1 EXD2 TM4SF19-DYNLT2B CELSR1 TIMP2
THBS3 OR8B10P DOCK6 UCHL1 KCNA2 CTIF DAG1 PNMA8B MEGF8 SCN10A ZSCAN18 MTMR1 RP11-15E1.4 CRELD1 ZBTB4 CLMP ASPHD1 FOXK2 FGF14 CDC42BPB HK2 DEXI VKORC1L1 ITGB1BP1 DYNLT2B
AGAP2 PBX3 TUBB4A TULP4 ANKRD63 NCAPH MAP4 APBB1 AC005077.14 PLCD1 TMEM163 HNRNPUL2-BSCL2 DNAAF9 DENND2B ST13 DNASE2B FRMD4A SALL4 AC027612.4 ERGIC1 ATP13A2 SLC28A3 SPRY1 SIK2 TRIO
SSBP3 RP11-376N17.4 VPS53 RP5-1187M17.10 KRT4 CHRNA3 ZNF229 AC115283.1 RNF40 FHL1 AQP12B GIPC3 PSD3 GUCY2F ERC1 NINL CORO1C TTYH3 PTPRA ATP9A GPR150 FAIM2 KRT18P45 PRXL2A RGS20
KALRN ARFGEF3 TIMP3 SNTB1 RAB6B OXER1 MEIS3P2 IQCE SMARCC2 PAK6 HERC2 TMEM63A PGM1 IFT140 FGFR1 B4GAT1 AC005943.2 SETD5 FRMD3 DTX4 ARHGEF7 CCDC43 ITPR1 AGO1 NUMA1
SRCIN1 CIZ1 USP54 NUMBL PIP4K2B ADCY1 FOXK1 STX1B POMGNT2 PRRC2B BBS2 ACOT2 PJA1 LLGL1 GPRASP2 DPYSL3 TSPAN3 EMILIN1 RP4-613B23.5 TIE1 HIPK2 REEP1 PPP2R3A AARS1 DIXDC1
